Organism: Homo sapiens
Source: ChEA3 tissue library, hematopoietic
Content: genes co-expressed with the factor in samples of this tissue

Co-expressed genes (300):
RP11-416A17.1, RP11-598O12.1, KCTD2, OR8D1, PSKH2, RP11-395I6.1, RP11-68D16.1, SS18L2P1, RP11-388M20.7, NAALAD2, TMOD4, MED16, MPDU1, RP11-119D9.4, LZTS2, CHTF8, CCL25, PRKCQ, RTL8B, RPRD1A, APH1A, TTLL12, C1orf216, NECAP1P1, MAZ,
TRBV7-1, CTD-2377D24.2, ZNF143, NDUFS5P3, U2AF2, FBXL19, DDX39A, EEF1DP6, PRPF19, TRBV3-2, NELFB, RARRES2P2, MTCO3P28, EIF5A, MRM1, RP11-51L5.7, KLHDC3, SPTLC1P4, TRAF7, TMEM102, EEF1G, ACAD8, TRIM28, TRAJ27, RP11-98J23.2,
RP11-363I22.3, MFNG, TRAJ28, ZNF845, CTAGE12P, LMNB2, AKT1, LRFN4, CHAD, ESYT1, WDR81, RP11-1223D19.2, SENP3, PPP6R1, AAMP, UQCRC1, USP5, B3GALT6, RP11-589F5.4, NOP9, ZNF768, CHERP, SEC61A1, CFL1, TELO2,
QRFP, DAP, MCM2, KHSRP, SSRP1, PCYT2, WDR5, CLPTM1, TUBA1B, RPS12, ZBTB12, RASGRP1, PCBP1, LRRC59, PES1, PSMD3, RALY, ARHGDIA, PTBP1, NEUROG2, H2AX, CENPB, FAM170B, RP11-91P24.3, ITGA9,
EQTN, RPL18AP14, LMNB1, KLF16, VAC14, GHRH, IDH2, SAE1, GANAB, CERS2, PAQR4, EIF4G1, RP11-335F8.2, MTARC2, SREBF2, TUBB, ARF5, PCNX3, AC007790.4, FKBP4, HDGF, NEURL4, MRPL12, RP11-586K12.13, PDCD7,
SART1, SDF4, UBE2M, UBTF, AC016629.7, MAF1, MTA2, GSK3A, DDX11L8, CALM3, UPF1, PKN1, FADS2, CSNK1G2, KCTD17, DHCR24, POM121L14P, TMEM250, ACAP3, PFN1, LDHBP3, POLDIP2, LRRC20, RP11-972P1.8, GCAT,
RP11-454P7.3, PTGES3, OR1I1, DAZAP1, VCP, MLC1, HSPA8, RP11-241M13.2, RCC2, TUBAL3, NME4, C1QBP, GIT1, THSD1, RBM42, AF196972.4, SCYL1, NACC1, SF3A2, SURF4, DGKZ, FUS, CYC1, CYB561, SCAF1,
CLUH, LYL1, AC004941.5, SNRPA, SCRIB, MTA1, DCAF15, RPS4X, MAGOH2P, ATP5F1B, GNB1, PAXX, CCDC106, EEF2, APEH, SMARCB1, CAPN1, SPINDOC, DGCR2, ANAPC2, ENSA, PRR12, YWHAG, ADORA2B, ESRRA,
EFL1P1, OR56B2, NUDT21, FASN, MRPS34, PCNA, TMEM109, EIF4A1, CAPN15, RAB40C, HNRNPF, TLE5, MGAT4B, PYROXD2, TYMS, IMPDH1, AP4B1, YKT6, SRSF1, ZNF668, ZNF777, PPP1R9B, HNRNPUL2-BSCL2, LSS, FBXW5,
AC005588.2, SLC7A1, CSK, ZNF584, GNAI2, CATSPERT, ZNF598, CENPVL3, ACLY, RANGAP1, NDOR1, INF2, ILF3, CORO1B, SLC52A2, AMDHD2, ATAD3A, WDR82, SKOR1, DYNC2I2, IRAK1, GNB2, CORO1C, SH3BP5L, RXRB,
EIF4H, SNRNP70, SLC25A10, HSPBP1, ACTG1, MCM6, AMMECR1L, HNRNPL, ALKBH5, NUP210, CALR, RP11-146D12.5, YBX1, NRROS, BLTP2, AP1B1, CCAR2, PKM, SEMA4A, RP11-956J14.2, PRRC2A, CDK4, PPP1R14B, ABHD16B, SRRT,
MSN, HNRNPUL2, PDIA6, HMGA1, SLURP1, PFKL, HIRA, PRMT1, RP11-73M18.2, ZNF664, RPS2, RAVER1, RAB35, LRP5, NPM3, FDPS, TLN1, ERF, HDHD5, LTAP1, PNPLA6, RP11-452G18.1, SSBP4, HNRNPK, ZNF646

Transcription factor: THAP11 (THAP domain containing 11)
